Organism: Homo sapiens
Source: miEAA, HMDD precursor

microRNAs (12):
- hsa-mir-186
- hsa-mir-200c
- hsa-mir-145
- hsa-mir-21
- hsa-mir-200a
- hsa-mir-141
- hsa-mir-503
- hsa-mir-200b
- hsa-mir-135b
- hsa-mir-23a
- hsa-mir-206
- hsa-mir-429

microRNA set: Carcinoma, Endometrioid Endometrial
